# Joubert syndrome 20

Organism: Drosophila melanogaster
Source: Alliance of Genome Resources disease annotations
Evidence codes: IEA electronic annotation

A Joubert syndrome that has material basis in compound heterozygous mutation in the TMEM231 gene on chromosome 16q23.

Associated genes (1):
- CG14020 (uncharacterized protein): implicated via orthology, IEA based on TMEM231 (Hsa)

Identifier: DOID:0110989
Synonyms: JBTS20
Parent terms: is a Joubert syndrome
